cerebrooculofacioskeletal syndrome 3
Rattus norvegicus, Rat Genome Database disease ontology annotations

A cerebrooculofacioskeletal syndrome that has material basis in homozygous mutation in the ERCC5 gene on chromosome 13q33.

Identifier: DOID:0080913
Synonyms: COFS3
Parent terms: is a cerebrooculofacioskeletal syndrome
Evidence codes: ISO sequence orthology

Genes annotated directly (1):
- Ercc5 (ERCC excision repair 5, endonuclease): ISO from CTD; ISO from ClinVar; ISO from OMIM
